Relations of Homo sapiens SNORD116-8 in curated interaction databases, through Pathway Commons

SNORD116-8 interacts with HNRNPL (BioGRID) [PMID 28611215].